Organism: Homo sapiens
Source: DISEASES (Jensen lab), knowledge channel; confidence from 1 to 5

Genes annotated directly (1):
- ELN (elastin): confidence 5, MedlinePlus

Term: ICD10:I35
